# monoamine

Organism: Homo sapiens
Source: Harmonizome dataset GeneRIF Biological Term Annotations
Set type: biological term
Association: gene-biological term associations from literature-supported statements describing functions of genes
Measurement: association by literature curation

Genes (39):
- KLF11 (KLF transcription factor 11)
- DRD3 (dopamine receptor D3)
- TAAR1 (trace amine associated receptor 1)
- DRD1 (dopamine receptor D1)
- TPH1 (tryptophan hydroxylase 1)
- ADRA2A (adrenoceptor alpha 2A)
- EGR1 (early growth response 1)
- YWHAG (tyrosine 3-monooxygenase/tryptophan 5-monooxygenase activation protein gamma)
- ADGRL3 (adhesion G protein-coupled receptor L3)
- SLC18A1 (solute carrier family 18 member A1)
- CHGA (chromogranin A)
- MIR142 (microRNA 142)
- POU5F1 (POU class 5 homeobox 1)
- COMT (catechol-O-methyltransferase)
- SP1 (Sp1 transcription factor)
- DRD4 (dopamine receptor D4)
- AKT1 (AKT serine/threonine kinase 1)
- SCAMP2 (secretory carrier membrane protein 2)
- HTR2A (5-hydroxytryptamine receptor 2A)
- SLC6A3 (solute carrier family 6 member 3)
- SLC29A4 (solute carrier family 29 member 4)
- TPH2 (tryptophan hydroxylase 2)
- JUN (Jun proto-oncogene, AP-1 transcription factor subunit)
- SNCA (synuclein alpha)
- SLC6A2 (solute carrier family 6 member 2)
- PSEN1 (presenilin 1)
- MAOA (monoamine oxidase A)
- RNLS (renalase, FAD dependent amine oxidase)
- PRKN (parkin RBR E3 ubiquitin protein ligase)
- GNB3 (G protein subunit beta 3)
- ALDH2 (aldehyde dehydrogenase 2 family member)
- MAOB (monoamine oxidase B)
- CDCA7L (cell division cycle associated 7 like)
- SLC6A4 (solute carrier family 6 member 4)
- SLC18A2 (solute carrier family 18 member A2)
- SIRT1 (sirtuin 1)
- SP3 (Sp3 transcription factor)
- DRD2 (dopamine receptor D2)
- CADPS2 (calcium dependent secretion activator 2)
